Disease: Gaucher's disease type IIIC
Species: Drosophila melanogaster
Database: Alliance of Genome Resources disease annotations
Description: A Gaucher's disease type III characterized by additional presence of cardiovascular calcifications that has material basis in homozygosity for an asp409-to-his (D409H) mutation in the GBA1 gene on chromosome 1q22.
Identifier: DOID:0112250
Synonyms: cardiovascular Gaucher disease; Gaucher disease-ophthalmoplegia-cardiovascular calcification syndrome; Gaucher disease type 3C; Gaucher disease type IIIc; Gaucher-like disease; GD3C
Parent terms: is a Gaucher's disease type III
Evidence codes: IEA electronic annotation

Associated genes (2):
- Gba1a (Glucocerebrosidase 1a): implicated via orthology, IEA based on GBA1 (Hsa)
- Gba1b (Glucocerebrosidase 1b): implicated via orthology, IEA based on GBA1 (Hsa)
